# olfactory receptor activity (GO:0004984)

Organism: Caenorhabditis elegans
Source: WormEnrichr library GO Molecular Function GeneRIF Predicted zscore
Set type: genes predicted for the term from their co-expression with genes already linked to it

Genes (200):
avr-14, plc-1, tyra-3, glr-5, frm-8, pitp-1, aex-3, dlk-1, unc-43, F28E10.1, egl-21, aexr-3, eat-4, mec-1, F20A1.4, twk-17, clh-2, unc-36, dkf-2, K02F2.5, gnrr-4, egl-2, dop-2, unc-41, lron-5,
twk-43, tbc-8, ubc-17, klp-4, tbc-16, camt-1, klu-2, unc-14, ida-1, nca-2, H10E21.5, drn-1, pde-4, egl-23, srsy-2, cal-4, kcnl-3, unc-80, mgl-2, dyc-1, trk-1, lev-10, rimb-1, mec-9, unc-104,
egl-8, C03H5.6, kin-29, F10E7.9, rab-3, pdf-1, cpna-5, amt-3, nlp-99, F19C6.3, F54G2.1, sue-1, sipa-1, kin-2, mgl-3, cdka-1, tom-1, lgc-50, shl-1, rbf-1, gpa-3, abts-3, xbx-5, unc-79, unc-13,
cha-1, sbt-1, slo-2, madd-4, tax-6, ceh-18, pll-1, K09E4.4, shk-1, T06G6.3, daf-37, F21D12.3, gpcp-1, twk-2, nlp-14, dop-3, glc-3, sol-1, unc-103, unc-1, trp-2, mfsd-6, cest-19, kvs-3, C26D10.6,
snt-1, snt-4, DH11.5, tpa-1, nlp-13, seb-3, trp-1, flp-9, ckr-2, apt-9, ZC581.9, F20D6.8, nep-26, unc-2, H01G02.3, lgc-39, dgk-5, saeg-1, F57C7.4, unc-58, ZK265.7, pghm-1, rga-6, che-12, gar-2,
dmsr-1, kcnl-1, cah-6, W05F2.7, cab-1, nep-21, tag-180, unc-10, clip-1, tmc-1, npr-28, dmsr-8, qui-1, gbb-2, W05H12.1, lec-3, marc-5, frpr-9, bug-1, npr-2, K05F1.6, flp-1, klu-1, arcp-1, R02F11.2,
npr-16, unc-25, npr-3, rpy-1, lite-1, unc-77, F32B5.7, dop-1, lim-9, mpz-1, aat-5, nrsn-1, unc-9, rgs-6, nep-11, prhg-1, olrn-1, T28D6.5, glb-24, tmem-132, kcc-2, unc-7, cho-1, kin-1, nssp-70,
ccb-1, dop-5, pdfr-1, unc-17, lgc-56, unc-31, pde-1, gpa-7, mec-4, T12A7.2, ilcr-1, ptl-1, lgc-46, acy-2, gbb-1, exp-2, nrx-1, jnk-1, dgk-1, mec-18, ncx-4, unc-18, atln-2, C34B4.3, gar-1
